3'(2'),5'-bisphosphate nucleotidase activity
Candida albicans SC5314, Gene Ontology annotations

Catalysis of the reaction: adenosine 3',5'-bisphosphate + H2O = adenosine 5'-phosphate + phosphate.

Identifier: GO:0008441
Synonyms: 3'(2'),5' bisphosphate nucleotidase activity
Parent terms: is a nucleotidase activity
Aspect: molecular function
Evidence codes: IBA biological aspect of ancestor; IEA electronic annotation

Genes annotated directly (2):
- HAL21 (3'(2'),5'-bisphosphate nucleotidase): enables, IBA
- HAL22 (Hal22p): enables, IEA; IBA
